# minus-end kinesin complex

Organism: Arabidopsis thaliana
Source: Gene Ontology annotations
Aspect: cellular component
Evidence codes: TAS traceable author statement

Any complex that includes a dimer of molecules from the kinesin superfamily and any associated proteins, and moves towards the minus end of a microtubule.

Genes annotated directly (1):
- ATK1 (kinesin 1): part of, TAS PMID:12112142

Identifier: GO:0005872
Parent terms: is a kinesin complex
